# ZNF324B

Organism: Homo sapiens
Source: miEAA, miRTarBase mature

microRNAs (65):
hsa-miR-1229-3p, hsa-miR-1255b-2-3p, hsa-miR-125b-2-3p, hsa-miR-1273h-5p, hsa-miR-1285-5p, hsa-miR-142-5p, hsa-miR-149-3p, hsa-miR-186-5p, hsa-miR-197-3p, hsa-miR-216a-5p, hsa-miR-216b-5p, hsa-miR-221-5p, hsa-miR-26b-5p, hsa-miR-30b-3p, hsa-miR-30c-1-3p, hsa-miR-30c-2-3p, hsa-miR-3122, hsa-miR-3133, hsa-miR-340-5p, hsa-miR-3689a-3p, hsa-miR-3689b-3p, hsa-miR-3689c, hsa-miR-3913-5p, hsa-miR-3974, hsa-miR-4433a-3p,
hsa-miR-4457, hsa-miR-450a-1-3p, hsa-miR-4683, hsa-miR-4690-3p, hsa-miR-4728-5p, hsa-miR-4767, hsa-miR-4768-3p, hsa-miR-4786-5p, hsa-miR-4793-5p, hsa-miR-4794, hsa-miR-495-3p, hsa-miR-5008-5p, hsa-miR-513b-5p, hsa-miR-5197-3p, hsa-miR-5590-3p, hsa-miR-5685, hsa-miR-5688, hsa-miR-6089, hsa-miR-624-3p, hsa-miR-6502-3p, hsa-miR-6511a-3p, hsa-miR-6511b-3p, hsa-miR-6513-5p, hsa-miR-664a-5p, hsa-miR-6758-5p,
hsa-miR-6779-5p, hsa-miR-6780a-5p, hsa-miR-6784-3p, hsa-miR-6785-5p, hsa-miR-6788-5p, hsa-miR-6799-5p, hsa-miR-6856-5p, hsa-miR-6862-3p, hsa-miR-6883-5p, hsa-miR-6888-5p, hsa-miR-7106-5p, hsa-miR-769-5p, hsa-miR-7977, hsa-miR-8073, hsa-miR-887-5p
